Organism: Homo sapiens
Source: GTRD 20.06 (part 5 of 5)
Method: at least one ChIP-seq meta-cluster of the factor in the promoter, -1000 to +100 bp from the transcription start site

Bound genes, continued:
EEF1D, ENSG00000279068, AC006026.3, MIR5089, PTGS2, NDUFB1, MAGED1, CEP85, DDHD2, MIR9-1HG, SCMH1, ZNF782, TMEM44, DCAF11, RAD51, DHRS11, ENSG00000279631, LPCAT4, ZNF189, USP7, SMARCC1, IMPACT, TMEM237, SLF1, PARP8,
ENSG00000257839, SLC24A1, BMP7, OSTN, WDFY3-AS2, RBL1, BAALC, LINC01444, LOC124901405, ENSG00000237955, CENPO, ENSG00000260735, NCKAP1, GRM4, ADGRB2, ALDOA, SLC25A15, HILPDA-AS1, TRAPPC2L, CCN2, IL2RB, C1orf105, CDK2AP1, LRP1, ARL2BP,
OGA, SLC37A3, ENSG00000224535, ETF1, LOC124906209, PCED1A, NISCH, SLC36A4, FRG1BP, SLC8A1, SPTLC1, ENSG00000272894, ENSG00000283590, ZCCHC8, ACOT8, APMAP, MIER1, TRIP11, CNOT7, RIOK1, MRPL54, PNRC1, UNC13D, FEZ2, RBM42,
SMC6, IPO5, ERICH6-AS1, OTUD4, ZNF385A, LRRC7-AS1, NNMT, KCNN1, WDFY2, ENSG00000272562, ELOVL6, KDM3A, P3H2-AS1, MRPL1, CALM2, FKBP3, AL022157.1, RNY4, CNTD1, FABP5P3, RALA, XPO1, TCP11, GPR146, MGAT5B,
ZNF513, PAN3, TCEANC2, ETS2, ZNF276, PKIA, TMTC3, CDIPTOSP, GRIN2A, ENSG00000273015, DAXX, SLC25A28, ENSG00000261884, PICK1, ADD3, LINC01348, MRS2, AC100839.2, CNST, NME1-NME2, HSF1, ENSG00000246263, ATF4, APOL2, PSME3IP1,
SCN4B, ARAP2, SLC6A19, ZDHHC12, ENSG00000254197, PTS, TRAPPC1, KCTD11, EIF2S1, ENSG00000223473, ENSG00000247735, DESI1, KCNJ8, YY1, NEDD4, DEPDC4, SNRNP70, SLC39A14, DGKH, ENSG00000279069, GAS1RR, TMEM64, NUDT12, SMC3, ESS2,
EPS8L1, CDC14A, SMIM14, CTHRC1, AC005837.4, MYRF, MIR3909, TNPO1, RASSF5, USB1, OIP5, POLR1F, TMEM165, PPFIA2, FLOT1, LOC101927822, FBXO46, ZNF586, DCAF5, ENSG00000260170, PSCA, LINC01823, ZBTB8A, PLA2G4D, RAPGEF3,
CBX7, TBC1D10A, C6orf62, ENSG00000279407, EOLA1, STEAP2-AS1, ENSG00000267506, HDAC4-AS1, ST3GAL5, KLHDC4, ALG8, EIF2A, GINS1, HIF1AN, ERI2, DPY19L3-DT, ENSG00000259066, CBX1, SLC3A2, CCDC184, AC080129.1, KTI12, DDX49, PHRF1, CSAG4,
COX16, CCDC9B, RFESD, GCNT2, KIAA0232, SERP1, NUDT13, HIC1, ADSS2, HSPB1, LINC01750, ABHD14A, NUP205, ENSG00000245156, ENSG00000256566, MON1A, ADAMTS1, ZFTRAF1, WNT2B, FAUP4, NDUFAF4, PKP2, RNA5SP283, ENSG00000248278, LOC124903670,
TNS2-AS1, LINC01010, VAMP8, AL645939.4, LOC101927793, ENSG00000259171, LEPROTL1, AC087239.1, WDR12, ZNF22-AS1, CREBBP, ARF1, NIPA1, GPHRA, TNRC18, ENSG00000248949, PTMA, CLSTN3, CRIP2, HBP1, CNOT4, CSNK1D, RAPH1, HNRNPU, HRK,
TMEM132B, RET, TAS2R1, MIR762HG, TLK2, HDLBP, MEX3A, BIRC5, XRCC6, ANK2, GPATCH11, METTL5, THRA, AC005696.1, KCTD9, IGHMBP2, PEX3, SNRPA, TFB2M, SRP14P2, IBA57-DT, RNU6ATAC34P, PRDX1, ENSG00000279243, BNC1,
EDN3, FAM13B, THSD4, KRTAP5-AS1, ATXN7L2, NIF3L1, ZBTB4, LINC01703, CRAT, ENSG00000253477, RPUSD3, HNRNPA1, SYNGR3, DARS2, NUDT8, PMF1-BGLAP, LEPR, CNOT2, MTIF3, ENSG00000271099, TMTC1, VLDLR, PACC1, AL356259.1, DAB2IP,
FMNL2, AL358790.1, ACBD5, RPS13, SEPHS1, ENSG00000234350, IFT38, ENSG00000256206, CDKN2AIP, CELF6, LRFN3, CHURC1-FNTB, HDAC11-AS1, PHF6, SNTB1, SESN3, PRXL2B, Z82244.2, SRSF7, ZFAND3, ATG7, AL139246.4, ZSWIM8, ENSG00000228265, TDRKH,
UPP2, ENSG00000270136, CTU1, LPP, ANKRD46, MIR5087, TOM1, CKLF-CMTM1, SPPL2B, ZSWIM3, GGNBP2, LRRC4C, L3MBTL3, ENSG00000254692, EIF2AK4, GATM, ZNF562, HPN, LINC01844, ENSG00000256514, CD151, ENSG00000249846, LAP3, SLC31A1, SMPD4,
SLC25A4, FPGT, PPP2CA, ITPKB, WDR7, ESPL1, MSH5-SAPCD1, SULT1A2, GDF9, RMND5A, LRRC8A, MZF1, PLEC, TDRD12, EIF4ENIF1, MRTO4, LRRC14, ABHD6, ZEB2-AS1, SHLD3, TACC2, ENSG00000229167, MAP1LC3B, USP46, ZBTB20,
TET3, BMP2K-DT, TOP6BL, MRPL2, SPATA24, ENSG00000256100, ENSG00000248235, QRSL1, MAGEA12, MBNL1, VPS37D, SVIP, GIPC1, UNC13B, AUP1, CES2, MIS18BP1, NDUFV2-AS1, WDR41, SLC26A6, ENSG00000245526, DBI, LOC100507053, ZC3H7A, DNA2,
CYFIP1, LRRN3, MDGA2, ENSG00000283580, MYO19, ENSG00000234688, L2HGDH, RAB11B, BAIAP2, CPB2-AS1, ENSG00000229390, TMEM258, EIF3M, ACTR8, RPS10-NUDT3, CPOX, ENSG00000141979, ECE1, SMIM14-DT, SBNO1-AS1, PEX7, PLBD2, RN7SKP11, DCP1B, ENSG00000220291,
AGT, CAPN7, ENSG00000275674, RB1-DT, ENSG00000229204, AGPS-DT, XBP1, DAGLB, PLCB4, ENSG00000279983, CCDC47, CAPG, PYROXD1, ENSG00000269961, ENSG00000261071, CDIPT, LOC101926907, ATP6V0D2, TMEM160, RNF212, MTOR, EPHA5-AS1, DEF6, AC144450.1, CCL2,
GRN, AZI2, HID1, NCAM2, PITPNC1, FAAH2, BAZ1A, TRIM3, CNTNAP1, ENSG00000237092, LOC101929270, Metazoa_SRP, NFYA, NR1D1, EIF4A2, BAZ2A, MYO1B, SGTA, ZBED11, ENSG00000220378, SEMA4C, RFTN1, YIF1A, BRWD1, TXNDC9,
ID3, CAMKK1, ANXA11, LRFN2, CYTH4, AGO1, ENSG00000244541, ENSG00000227036, SOX2, ENSG00000240790, SPECC1, CASP8, SCG2, METTL23, ANGPTL4, C11orf98, SDHAP2, SERP2, ADAMTS6, WBP2, NAPEPLD, TRIM35, POLR1H, SNAI3, TBX6,
C19orf48P, PTX3, RFX5, ANKRD40CL, LRRK1, PABPC5, NOC3L, KCTD16, AREG, REXO2, PRDX6, TP53, ENSG00000237980, AC242426.2, SMARCD2, ENSG00000254042, GRINA, SRSF5, ETHE1, PKP3, RBSN, AL365436.2, AC015912.3, SEPTIN7P2, UBXN11,
ENSG00000273674, ELAC2, ZFAS1, ENSG00000258653, RPL37, DYNC1I2, AP002358.1, KCNB1, HNRNPD, NOTCH2P1, EXOC3L4, AAAS, ADPRHL1, PDCD4, HCG15, SPATS2, MED8, MIR142HG, ALDH1A3, KAT2B, THUMPD1, PGK1, CMTR2, BRD10, ANLN,
ENSG00000229334, RUNDC3A, LUZP1, GEMIN8, PCDHGB1, AP2S1, ADAMTS10, AFTPH, LOC124902769, ENAH, SYAP1, SELENOM, LINC01970, RCC2, UBE2A, IST1, AC005100.1, NHEJ1, VPS26C, TIAM1-AS1, EZR, RGS9BP, KRT86, CCDC24, ENSG00000266904,
DNAJB1, ENSG00000234323, HIRIP3, DYRK3-AS1, SYT4, COX7C, DSN1, MIR124-1HG, LSG1, LINC01572, WWTR1-AS1, LYRM7, FAM157D, OSBPL7, ZNF527, DERL2, FBXO44, SLC44A1, CTNNBIP1, ARMCX6, PRKG1, PPM1L, AC110285.5, FOXN3, AC026471.4,
MYPOP, RCCD1, ZDHHC7, CSH2, FRAT2, FST, ADAMTS3, THNSL2, AC097372.1, YWHAE, PDE1C, SHANK1, TAF9B, AC008443.4, CORO7, ADAR, NSUN6, IQCF5-AS1, MCM9, KDM1A, AC007950.2, SCAMP4, NUDT17, AIMP1, BRIX1,
VWC2L, RALBP1, RPLP0P6, EPOR, GPD2, NAE1, CDK5RAP1, SHF, MPIG6B, ENSG00000260338, SIRPB1, TYW1, FICD, NUP107, SLC52A2, PRKCH-AS1, AC131212.1, BCKDK, SPA17, LRRC59, MIR3926-2, APTX, MIR34AHG, SPACDR, ZNF775,
LINC02944, ENSG00000278952, NDUFAF5, SLC1A4, ENSG00000258793, METTL15, AC044849.1, DNAJB6, ENSG00000276528, MTCL3, IL11, MAF, ENSG00000272459, GPR35, MTCH2, ENSG00000242162, NDUFS4, ENSG00000258999, TMOD1, LRRC4B, VPS37A, DCC, HOXA5, SLC4A7, MCM5,
UCK1, ENSG00000258086, RGS16, METAP2, DCAF4, SETD1B, C3orf38, POU3F2, MCOLN2, MIR3180-4, RPS15, YDJC, ROCK1, SPRY4, AKR7A2, CARS1, TRIM59-IFT80, EBNA1BP2, DRC9, SPIN2B, ENSG00000277971, AOPEP, SHFL, FLT3LG, ANKRA2,
FEM1A, PPIH, MTRFR, RBM11P1, AC068675.1, COXFA4, RUVBL2, ZNF223, TMEM177, ABCE1, NECAB1, GIN1, ATP10A, CYBC1, CCND3, AL356488.2, ADSL, ENSG00000238166, COA6-AS1, ST20-MTHFS, BACC1, KANSL3, UBN2, ZNF609, CYREN,
UQCC5, RAB7A, AL683887.1, UTP14A, RUSC1-AS1, GGN, ENSG00000261242, EIF4G2, CSGALNACT2-DT, TAMM41, TOP3A, LONP1, NDST2, BRPF1, PLEKHA7, PSMC1, ASTN1, LOC124900339, GALNT7, DLG4, SVBP, EFNA4, SNX15, FAM86B3P, ZBTB7A,
FZD1, CYP26B1, GPX8, KMT2C, MARCHF8, LAPTM4A, LINC03019, RPS19BP1, SLC68A1, VWA5B2, PMP22, LRRC37A3, FIZ1, SLC27A3, LOC101927702, ESCO2, ZBTB7B, ENSG00000272663, ANKRD42-DT, KIAA1191, ENSG00000235911, ENSG00000274167, GNL2, DSP, EFHB,
NAALADL1, ZNF251, CALM3, ENSG00000279827, PCDHAC2, COX5A, DNASE1, GALNT18, APLP2, NBPF11, IQCF2, SNRPG, RHBDD1, RNA5S17, FBXL3, SLC30A9, AL354919.2, TCN2, EPS8L2, ENSG00000229539, ENSG00000281620, SLAIN2, RPL37A-DT, ZDHHC8, AC009163.6,
ING4, DDX56, SYBU, MYC, AC245014.1, MAD2L2, LNX1, NOL7, TTC9C, DNAJB5, MRPL47, YARS1, ENSG00000279161, LOC107985020, CDK18, PACS1, BMP1, C16orf95-DT, PIGO-AS1, ERBIN, CAAP1, LOC102723834, LINC02361, NRTN, NXF1,
TFE3, LINC01569, AC078883.2, ENSG00000250914, FKBP9, USP21, BPNT2, LOC107986277, CAPS, RSRP1, ECRG4, DOP1A, C3P1, NRXN2, TAFAZZIN, LIX1L, AARS2, AQP5, EVI5, CEP70, SOX14, PTGFRN, ZBTB22, H2BC17, POLR3C,
TSLIG3C, PROCA1, KANK2, CBX3, DDX59-AS1, NOP53-AS1, SPOCD1, AL135818.2, AMER3, EDAR, TFIP11-DT, LARS1, ERICH5, LRP8, PRDX5, PRRT3, ZNF641, METRN, RASGEF1A, VCPKMT, C1S, TOR3A, VCPIP1, ARID3B, EP400P1,
PIH1D2, PIN1-DT, NEMP2-DT, UPRT, PSEN2, CYLD, DNAJC3, UACA, CCNA1, LTA4H, SPRY2, RPL21P42, PHGDH, ENSG00000258957, RNF40, PDCL, SMYD3, SLC17A7, QRFPR, ENSG00000271474, MRNIP-DT, ENSG00000271855, APOBEC3H, DZIP3, ARID5B,
CMAHP, ENSG00000263020, ZNF335, ENSG00000272980, S100A6, LDB1, IPO13, IFT122, STXBP1, PIGU, TANGO6, KAT6B, FAM149B1, AC005786.2, TINAGL1, LOC100288241, CPLX2, MAP2K4P1, ENSG00000280177, XKR9, GOSR1, SULT4A1, EIF5, HS3ST1, SEPTIN7-DT,
AP003031.1, PHC2, PSMB6, CCDC38, LINC01485, ZMPSTE24, EFNA3, ENSG00000219993, CST9, DRC12, CCN1, TRIM5, SURF1, KIF12, IRF2, OSER1-DT, RIC1, CDC42BPA, MIR6782, CHCHD6, ATG4D, MRC2, TAX1BP1, ARPC1A, PEX39,
TENM4-AS1, TMEM209, CGB7, ZKSCAN5, CTNNA1, ILF3, SPINT1, GTF3C4, SYCP2, ENSG00000280200, E2F3, DPYSL3, MCIDAS, MACC1, ENSG00000273217, SEC23IP, TFG, SPTAN1, NAXE, NFIA-AS1, RETREG2, MERTK, NVL, RNF141, PLXNC1,
HRH1, SASH1, TMEM14B-DT, PROM2, PCBD2, IDS, RBBP7, AC084125.4, THRAP3, VAV2, PSMA3, GON4L, ADGRD2, CWF19L1, DELE1, TRDMT1, ENSG00000263307, ENSG00000259786, AXIN2, GCFC2, RDM1, PTBP1, LYN, GTF2H1, CDK5RAP3,
STAT2, RPL23AP79, NUP42, ENSG00000259319, TSPAN31, NBPF1, NDUFA13, LSM11, AC010894.3, CBLL1-AS1, EML2, HIKESHI, TSR3, MSLNL, POLR1B, LOC124900414, MSANTD3, PACSIN2, APOBEC3D, RIMOC1, PPP1R12A, SHQ1, NIPBL, SLC8A2, EEA1,
MRPL11, BIRC3, VPS16, SPNS1, RBX1, CD27-AS1, ENSG00000260235, DGLUCY, POU6F2, SLC25A6, ANP32A, CCDC169-SOHLH2, ZNF579, KLHL20, SPART, ENSG00000245552, ABCA3, BTAF1, FUBP3, PTGR2, NKAIN4, CEBPB, ATP2A2, AC092119.2, THUMPD3,
MILIP, COA4, RASSF7, AC100791.2, ENSG00000279212, NPR1, ABHD14A-ACY1, TREH, CMC2, TBC1D1, ZNF473-AS1, EMB, ENSG00000267581, PTK2, SMARCA4, ATP6AP1, TSSK3, WFDC1, NUBPL, RPL27A, CRIM1-DT, SLITRK3, AIDA, ENSG00000182621, COL16A1,
FAM234A, TTLL9, USP10, ENSG00000247699, PCBP2, TSPAN33, Telomerase-vert, QTGAL, TEX9, C11orf98P3, ACTG2, GUSBP11, KIF27, ZBTB41, ATP23, SFSWAP, SARM1, ZNF205, TBC1D19, SACK1A, SNAI3-AS1, ZNF639, NKX2-2, ANAPC5, ANKS6,
ETNK1-DT, NLN, RAB40C, AGAP2-AS1, ZC3H6, APC, ENSG00000282278, SH2D6, GPR135, TAF4B, MIAT, BUB1B, SNORD49A, PTPN7, LINC00452, CABP1, AUH, CEL, LINC01739, ST6GALNAC2, MIR194-1, ASTE1, BRAP, DEK, PRELID3BP5,
ZNF696, HMMR, C11orf68, CDK8, AC032019.1, CIAO2A, ENSG00000257725, AZGP1, PRSS35, CDC27, RBM48, SERPINE2, TM2D1, ODF2L, AC007405.3, RPS12, RPUSD2, ADAP2, NAP1L5, AP001437.1, NACC1, ADIPOR1, LINC00339, DDIT3, CCN5,
LOC124900886, ZNF44, TEFM, C5orf24, APOOL, ENSG00000255835, ENSG00000277496, SMAD3, HOXB4, ENSG00000270419, AC110058.1, GPER1, CYP51A1-AS1, AC026803.2, MYH9-DT, GFPT2, LOC124904695, MOV10, WWC1, EXOC5, AL109811.4, NUCB2, SORBS3, TMEM50B, SLF2,
MSH5, ZBTB6, CORO1C, MYO9A, CENPK, UPK2, DGUOK-AS1, AC019131.1, ZCCHC7, ABHD16A, RAMAC, FAM110A, GPSM1, ATP5PB, NOTCH2, PPM1F, PARP6, AUTS2, ABCB10, CEP15, SNORA78, MRPL19, ALKBH6, SFTA1P, EPC1-AS1,
ENSG00000271380, PURA, SNHG17, AMMECR1L, PYCR2, CITED1, TGOLN2, RN7SL473P, FAM220A, TEX10, HIPK1-AS1, SNCG, ZDHHC20, GSAP, AC009041.1, SSNA1, ZNF138, AC024267.6, FOXK2, ZC3H3, MICALL1, RDH10, FLJ33534, CCDC28A, AP1B1,
PPP1R3F, BCL9L, SLC7A6OS, FEM1C, RNFT2, ARHGEF3, ASF1B, TRIB1, ZNF689, SUFU, RFX3, VPS33B-DT, AHCTF1, IFI6, ZBTB10, PRAME-AS, TPM1, LEMD1, MGAT5, LINC02003, AP001972.4, LINC02762, FBRSL1, CYBA, DCTN6,
UQCR10, MIR191, LINC00652, SPG21, UQCC2, LIN28B, AL442128.2, SMURF2, YTHDC1, ZNF787, NUBP2, SRRD, LTO1, ERP27, SDCBP2, TTC28, THAP8, ZNF700, ZC3H14, H1-4, FBXW9, B4GALT7, RABIF, IL4, ENSG00000230832,
KAZN, BHLHE40-AS1, ABCA17P, MYH6, MEF2C-AS2, MRPS18C, ZNF408, MAP3K2, FAAP24, ENSG00000259060, AL662844.4, RN7SL698P, TTBK2, CNOT8, ATP4A, LGALS8, LINC01426, ZNF585B, FZD10-AS1, FAM219A, GABARAP, MAP4, NHS, ENSG00000174403, WARS2-AS1,
ENSG00000167807, PBK, TMEM260, ENSG00000233871, PAICS, ERGIC1, ENSG00000255432, ZNF613, SIRPA, SRCAP-AS1, BEX4, PFDN6, ENOPH1, EGR3, AC005779.1, EHMT1, GMPR, PCDH8, FZD8, ENSG00000273189, RWDD4, FRMD4A, GPAT4, CCNE1, MIPEP,
RING1, AC005540.1, NPR2, GIT2, KLK11, CPEB4, MAPT, PFKFB2, ENSG00000265179, ITPRIP, PITHD1, PPP2R5E, SMC2, KAT7, MAST2, PANK4, YBX1, SYNGAP1, PIK3R1, AL133215.3, GLYCTK, MAGOHB, ENSG00000268858, MRM3, HSPA13,
GTF2E2, RAB27B, CSE1L, FAM151B-DT, LCP2, AL359182.1, MYH11, AGO4, ENSG00000269519, C1orf198, SLC12A2, FIBIN, TTLL3, EXO1, CCDC87, ENSG00000183586, PHF12, GTPBP2, CAB39L, ZBTB1, SLC35F2, IZUMO1, DBP, RNA5SP478, SYDE2,
RAB30-DT, CCDC97, AC087623.2, HACL2, RALGAPB, TMX4, ENSG00000268107, CENPF, PIPOX, NAA25, ZNF300, IGDCC4, LMNB2, TIGD4, WBP1, MYADM, CRB2, STK40, LINC02901, SACK1D, DNAJA2, VPS25, THOC1, PIAS3, FAM187A,
STARD4, AC108472.1, RPH3AL, GBGT1, XPA, KCND3, CSPP1, ENSG00000230185, SYNE3-AS1, STXBP3, MAPK8IP3, LRCH4, LAMP1, SMARCAD1, METTL25B, CKMT2-AS1, PCYOX1, LINC01013, ARL6IP1, KCNN2, ANXA4, FKBPL, NKAP, PTEN, ENSG00000233891,
CETN3, TBC1D4, NEDD8-MDP1, SLCO4C1, CHCHD2, TNS3, RGS3, LINC02945, RPL7P44, ZNF33A, RNU6-1, H3C4, STX10, SLC6A8, DDX39A, HCP5, KIAA0586, ENSG00000265428, OTUD3, WDR5B-DT, CNGB1, FZD2, TRAPPC8, ENSG00000269514, EMP3,
CEP78, TMEM192, OGFOD3, SLC7A1, PPM1H, IARS2, CYP20A1, EXOG, LOC105274304, CLTCL1, ENSG00000256725, SEMA6A, NICOL1, TUBA1C, AL353708.1, DNAJB13, DGKD, TNRC6A, ADGRF4, PPP5C, GTF2I, COX7A2, CDC6, C8orf76, POLD3,
KPNA1, TOB2, AC092944.1, USHBP1, ZEB1-AS1, BAG6, WAC, TIMM9, MIR449C, ACTR1AP1, NCAPD3, HYI-AS1, CWC27, C5orf47, MAPK1IP1L, LMTK2, KCNK2, SH3BP4, ZNF540, RACK1, GPI, ENSG00000280987, CEP41, SLC25A39, TFPI,
ADAMTS18, IRF2-DT, WDFY3, AP001178.1, MEGF8, HAX1, AC133552.5, LAX1, CNBD2, DUSP19, TCHP, USP44, AC105020.6, C20orf203, ENSG00000258457, PA2G4, AC103952.1, RPL6, SNX17, MIR3621, SQSTM1, JUP, ENSG00000257433, C1QBP, RNF111,
GALK2, FARSA, AP002478.2, RPS9, ZNF34, COQ8B, ENSG00000250634, ENSG00000244513, ITGB1-DT, GSTCD, RHOD, FDXACB1, AC084125.1, XTBD1, FSD1, KIFC3, CCDC137, LINC01562, FDX1, SATB2, ENSG00000225681, MAPK6-DT, ENSG00000265888, ENSG00000184220, REXO5,
LOC124903931, ERC1, LPAR5, ZNF423, DNAL1, CILP, HNF4G, XPNPEP1, GART, INO80B, HPSE2, NRP2, BCRP8, ELN-AS1, LOC100420247, SMCR8, CXXC4, TECPR2, ENSG00000217786, SLITRK2, SPARC, NFKBIA, GSR, KLC4, PHF21A,
ATP6V1B1, CACNA1H, OTUD5, CXADR, PDLIM4, DDX54, MAHAC, PPHLN1, PLA2G15, AL353801.3, RPL37A, PCMT1, PCSK9, ENSG00000229559, ZNF503, SF3B5, TAF4, LMNA, ENSG00000257808, ENSG00000254779, KCNA6-AS1, ENSG00000274915, CSF3, TSHZ3, SPOCK3,
ENSG00000243024, PTPRK, SDCBP, LINC02159, ENSG00000272822, RPLP2, FNDC3A, EMP1, CCDC15, AP2B1, UBP1, VAMP4, ENSG00000256155, PLS1, RAC1, ZSCAN25, MARCHF4, PAFAH1B2, PDK3, MVB12B, DKK1, ZBTB18, RNVU1-21, ENSG00000105793, ENSG00000267532,
RPH3A, MARK2, LOC105372705, SLC23A1, ITGB4, ARMC10, NUDT6, RIMKLA, DPEP1, ENSG00000260806, PDE3A, RN7SL402P, SCYL3, MAP7D3, C1QTNF6, INF2, VPS53, SFN, FTSJ3, FAM133B, AC233992.3, MFF, PPP6R3, LAMTOR4, UBE2T,
RNF214, ENPP5, TUBE1, PHLDA3, ZWINT, LINC03011, CREB3L4, LRRC3B, TSKU-AS1, GIT1, AC008622.2, TTPAL, NALF1, HNRNPDL, HEXA, CACFD1, PRMT9, GORAB-AS1, ENSG00000254225, ENSG00000249650, DNHD1, TRAJ7, MDH1, TOR4A, IDUA,
BAD, ADORA1, TRAJ31, AC092143.2, LOC124900193, TLX2, ZNF292, CPLANE2, XRRA1, TMEM51-AS1, VSIG10, TRAPPC2, ENSG00000277511, ENSG00000163156, HECTD1, RPL36, CPEB1-AS1, COX10, KRT75, ENSG00000271361, MIR6892, SRPRB, MR1, AL135905.1, SYNJ2BP-COX16,
ENSG00000280303, GNAQ, LOC124907725, SMIM20, ENDOG, EIF2AK3, RNASEH1, ENSG00000274760, GTPBP4, LAT2, CAPN3, NPAT, SAMD3, ELP3, COL1A1, AC010547.2, WDR35, PPCS, AL359711.2, RPL26L1-AS1, ENSG00000273269, PCDHAC1, CUL5, PGBD4, CAPS2,
LINC02552, CERS2, VIRMA, ATXN1, EPS15L1, SLC20A1, ZNF17, WDR77, ATP5F1A, KCNC1, MED26, PDXDC1, YIPF6, COX6C, AC023300.1, PSPH, CPEB2, PHLDA1, CYC1, USF1, PSIP1, EEF1E1, SAMD8, GOLT1A, ZFP91,
IGF2BP2, SLC7A6, PAIP2B, AC008278.1, LOC100131496, EML6, BNIP2, SNORA74D, Z95114.4, ZNF605, CCDC88C, AL139035.1, AC130710.1, CT75, PHACTR4, ENSG00000276089, TDRP, SLC30A7, ADNP-AS1, MRPL39, LZTR1, ENSG00000246982, IGF2R, PAFAH2, SDHA,
CFAP20, RPL13, TACO1, WBP4, AL158055.1, PALB2, AP1AR, EPC1, EMD, BRF1, H2BC21, AC145207.2, TIMM29, ENSG00000254879, FUT1, DNTTIP1, ZNF773, MAML2, PCDH10-DT, ZNF343, MSH2, MISP, SCYL2, RNF146, OCIAD1,
SLA, AC068025.1, RGS2, DNLZ, ZFP90, ENSG00000238290, TOX4, ENSG00000258474, RAD23A, PITPNM2, ENSG00000255552, RNF5, AC010761.6, SEMA7A, STARD8, ENSG00000176700, LGALS1, UBE2I, FASTKD1, TAF6, AL392172.1, RCOR1, SLC9A8, MEF2C-AS1, GPX4,
JDP2, ELAVL1, LRRC71, PRC1, SET, XRCC3, AK6, ZNRF3-AS1, ZNF836, AC125611.3, PKP4, NMRAL1, RNF130, WASL-DT, LRRIQ3, MIR4799, BICRA, NPM1, ZNF628, TPD52L2, QSOX2, ENSG00000230216, RHBDD2, LIMS2, HIF1A,
PDCD6IP, FAM216A, CLCF1, RNF217, SMAD1, HEIH, ZNF484, SH2B2, RAB11FIP1, HTR3E, NLGN1, RNF103-CHMP3, DST, AKAP3, CKB, TMEM69, ST8SIA1, HSPD1, ATR, FKBP1A, SSBP2, LRRC20, PEX11B, AC020978.4, CDYL-AS1,
TATDN3, TMEM14B, AC110285.6, FOSB, MYO1C, DYNC2I2, LINC01366, QTRT2, ZXDC, NCAPH2, TNFRSF1A, EPB41L5, SCNN1A, GAS2L3, DHRS3, ENSG00000242073, MRPL51, TBC1D16, ARRDC4, UBA2, SEL1L3, NLGN2, AP003396.3, SETD4, ADCK5,
TIMP4, UBE2D4, ENSG00000270316, ENSG00000196605, FBXL6, SREBF1, FLNA, GYG1, RRP9, ENSG00000228909, PRECSIT, TSFM, CAT, SLC7A8, CELSR2, CCDC66, WDR24, C22orf46P, ANAPC13, MARK4, MAP4K5, RMP64, CRCP, ZNF732, ZNF43,
MRPL21, RBM19, SPIDR, PDE11A, CNPPD1, PROK1, USP43, MEA1, ZNF747-DT, IFNAR1, TADA2A, FAM117B, PNMA1, AMZ2, SLC8A3, IFT20, DAZAP1, TEX22, HYCC2, NR1D2, ENSG00000213247, RELB, LINC02166, KCNA1, OMA1,
B3GALT4, HSPA1A, GET4, SNRPC, DACT1, TAC1, KCNT1, ADGRL1-AS1, AC005972.3, MIR5787, TCEA2, ENSG00000227775, BTD, ENSG00000247324, PCF11, RN7SKP141, NDP, ZNF252P, RAB39B, TRIAP1, ENSG00000214145, LBR, BPHL, AC078846.1, SELENOOLP,
ENSG00000230866, BPTF, SLC41A1, PTPN4, AC137936.1, ZSCAN16-AS1, ENSG00000269921, TRIM37, MEX3B, CCDC30, LRRC41, ENSG00000249330, PITX1, MAD2L1BP, AC084864.1, PIK3R3, RN7SKP92, LOXL2, BECN1, ENSG00000204709, ATP5MC1, FDPS, MIR4733HG, FRG1FP, ERCC5,
VTRNA1-2, ANAPC15, SYNM, AL136131.3, CNIH3, APOBEC3C, ACTN4, AC012531.1, ESAM, KRR1, DDX31, MAST4, ACTR6, GSEC, ENSG00000141858, SPIRE2, EPB41L1, MAFG, MAPKBP1, MGAT4B, TEX264, ZNF501, RAB1A, KIFC2, C3,
MIR7-3, STAT6, EPM2A-DT, LRRC49, PPAT, LOC101927993, LOC102724624, ENSG00000257545, TAF1, KDSR, ZNRF1, PRKAG2, EPPK1, MTA2, CLINT1, NCDN, TMEM95, RBM4B, GMDS, MIR4716, MIR4727, NOL9, PIGX, ENSG00000178636, SLCO2A1,
EEFSEC, MRPS7, KIF15, SNHG11, COMMD7, RPA3, DHX29, AC092295.1, TTC5, C1QL4, SEC11A, HSPA2, PTPN13, NKD1, HIVEP1, ARRDC1-AS1, ENSG00000267604, TSEN34, C12orf76, LRIG1, REPS1, KCTD1, CLU, ALG14, ENSG00000260274,
COG2, CRIP3, CSPG4, CACNB2, ZC3HAV1, DENND2B, G3BP2, NPHP1, ENSG00000256377, R3HDM2-DT, SMG6, LSM6, CIMIP5, INTS5, ENSG00000255326, AP006621.1, HMGCR, ENSG00000273004, C1orf216, ENSG00000225039, TTC33, CACNA2D2, GATAD2B, SCARB1, SPEG,
SLC25A51, LAMTOR5-AS1, AC012307.1, PSME3, NYNRIN, ARPP19, P3H4, ENSG00000253125, AP2A1, IL23A, TIFA, EID2B, FDFT1, PPIA, ENSG00000255864, MTREX, CTC1, LINC01116, EIF4E2, EFR3A, MYO9B, LCE1B, ANG, AC096536.2, UFD1,
IL1RAP, TBCK, CMC4, ERH, GPHN, DYNLT4, PHAX, POLA2, AC005324.5, JUN, ENSG00000244879, ENSG00000215464, DLX6, SAV1, AC116021.1, LOC388282, AC026688.2, ZNF326, TMEM183A, FHL1P1, FBXO22, IFT25, BDNF-AS, COX18, SERPINB8,
SLC35B3, ENSG00000283245, DHPS, ENSG00000259788, TRGV9, CCT2, XPO6, PLCB2, AC003102.1, IKZF3, C14orf119, STX16, ABCB9, ENSG00000224086, NUP62, CGB8, TIMMDC1, TTI2, PRMT2, KANTR, TM9SF4, NUDCD2, ACP6, PDE2A-AS1, CTIF,
SNX30, EIF3F, HSBP1, MYT1L, MBOAT7, CELF4, CTDSPL2, THAP2, PREP, VTRNA1-3, ENSG00000248996, IQANK1, ZNF346, RNA5SP18, EFL1, MIR3153, LINC02870, SUGT1-DT, EDEM3, APH1A, FUT8, UBQLN4, ZNF692, WDR73, MIR1258,
KTN1-AS1, DHX35, ENSG00000279114, SDK1, JMJD8, AP005264.1, ZNF577, ZNF692-DT, CFDP1, STRAP, NANOS3, TRMT1, KLF15, RPS11, SDR39U1, CLDND1, BCAR1, NDOR1, GNG2, ENSG00000253445, ZMYND8, WNT10B, MRPL58, FAM76B, GADD45A,
RPL10P12, STT3B, ZNF25-DT, IDE, FAM131B, DNAH14, AC005288.1, OTUD7B, ENSG00000262681, CA13, CYB561A3, PPM1N, ENSG00000272967, PXN, ZNF71, DOK7, NXPH4, ENSG00000253695, SPRY3, MORC3, MAX-AS1, SCN4A, ZNF286B, AP003168.2, GSTO2,
NBPF12, TOMM7, TUNAR, APOL3, LCN15, ENSG00000242314, AC032019.2, PLEKHM1, MAP7D1, NGF, PBXIP1, UGDH, NODAL, FAM120AOS, AC105219.2, EIF6, ENSG00000273299, LINC03235, STK25, ILK, RNF216, ABR, ENSG00000256500, RMND5B, USP33,
BHLHE40, ARSG, SLC60A2-DT, UBE2L5, ARPC1B, SLC71A3P, MIR3183, RNVU1-28, HYI, H4C5, SGK3, ENSG00000250159, SH3TC2-DT, HLA-DOA, TRIM28, CACNA1G-AS1, DBF4B, ATG16L2, AL158835.2, SUGCT, ZNF426, GPR149, RFC2, TRAV18, H4C4,
TM4SF5, EPIC1, PCNX3, ENSG00000273571, LSP1, ZDHHC23, AC008440.3, PSMD7, BDKRB2, GLCE, MADD, DAPK1, DCUN1D5, ZDHHC21, ENSG00000246560, PRMT1, MIR548AW, ANKRD50, ACTR3B, RABGGTB, SMIM30, SIRT2, PCDHGC5, ENSG00000275386, MFSD12,
PAX2, MGA, LUM, MIR5708, ALG3, INPP5D, ENSG00000258989, MYO5C, LOC100287808, TMUB2, ZNF230-DT, DDX50, MIDEAS, RHOBTB2, PANK3, ENSG00000261575, TENM2, BRWD3, JAZF1, NTRK3, LINC00958, PEX13, MTG2, GCSH, ENSG00000225914,
ZNF582-DT, PCBP1-AS1, SCAPER, CALHM2, LINC01133, MEIS1, TYK2, LOC730098, DLST, SAXO5, CNOT6L, ENSG00000236255, ARHGAP10, ZNF852, MRPS26, SNHG12, CTCF, GHDC, ENSG00000170919, ENSG00000259349, GPX1, B2M, IP6K1, XKRX, ENSG00000249590,
CENPQ, MIR3143, ENSG00000242507, TUBGCP5, RNU6-859P, IRAG1-AS1, RNF103, RWDD3, EXOC6, PDE4C, FOXA2, BTG4, ELF1, HS3ST3A1, LOC645967, NHSL1, ENSG00000268133, BBS5, GTPBP3, RAB5A, PET117, PLEKHA8, MCAT, GH2, ASXL1,
TSKU, IREB2, ENSG00000228015, RYR3, CHTF18, ENSG00000260669, PPIB, PSTPIP2, ANXA5, BLOC1S3, MAPK6, IPO11, B4GAT1-DT, ACTN2, NR2C2, TESK1, AFF4-DT, EPB41L3, DNMT3B, P3H1, EBP, BMS1P4, SREK1IP1, HARS1, DEPDC1-AS1,
DKKL1, LAMTOR2, ENSG00000279306, LASP1, OTULIN-DT, ENSG00000279164, STMND1, STAT3, ENSG00000261804, FOSL1, PTPRE, ENTPD6, GADD45GIP1, BRK1, AL162386.2, NREP, KHNYN, RNU6-9, ENSG00000253865, SEPTIN7P13, NDUFV3, NUBP1, RPL36A, USP24, ID4,
ACACA, POU6F1, TMEM154, MCC, MPDZ, ORMDL2, LINC01654, OAF, SIAE, LRR1, PIGR, IL11RA, FAM43B, MAST3, DISP3, SRSF2, SDC3, RAB9A, EOGT, SBNO1, ENSG00000267360, ENSG00000223635, TLCD4, ENSG00000226239, ATP5ME,
DDX52, UBXN4, MAP2K1, ENSG00000249494, SEMA3C, KDM4C, CLDN23, AC015795.1, GNA15-DT, RBM15B

Factor: ZBTB17 (zinc finger and BTB domain containing 17)
